# common variable immunodeficiency 7

Organism: Mus musculus
Source: Alliance of Genome Resources disease annotations
Evidence codes: IEA electronic annotation

A common variable immunodeficiency that has material basis in compound heterozygous mutation in the CD21 gene (CR2) on chromosome 1q32.

Associated genes (1):
- Cr2 (complement receptor 2): implicated via orthology, IEA based on CR2 (Hsa)

Identifier: DOID:0081150
Synonyms: CVID7
Parent terms: is a autosomal recessive disease; is a common variable immunodeficiency
